# GO0034366 spherical high density lipoprotein particle

Organism: Homo sapiens
Source: miEAA, miRWalk GO mature

microRNAs (3):
hsa-miR-18a-3p, hsa-miR-616-3p, hsa-miR-425-5p
